CCT5 (Homo sapiens): relations recorded in MSigDB transcription factor motif sets

CCT5 has its expression controlled by MAX; MYC; NRF1.